USE1
Homo sapiens, Enrichr library BioPlex 2017

Set type: proteins that physically interact with the named protein or belong to its complex
Resource: http://bioplex.hms.harvard.edu/

Genes (16):
- BNIP1 (BCL2 interacting protein 1)
- C19orf25 (chromosome 19 open reading frame 25)
- MGLL (monoglyceride lipase)
- NBAS (NBAS subunit of NRZ tethering complex)
- PCDHB7 (protocadherin beta 7)
- RINT1 (RAD50 interactor 1)
- SCFD1 (sec1 family domain containing 1)
- SCFD2 (sec1 family domain containing 2)
- SEC22B (SEC22 homolog B, vesicle trafficking protein)
- STX12 (syntaxin 12)
- STX18 (syntaxin 18)
- STX5 (syntaxin 5)
- STX7 (syntaxin 7)
- TYW5 (tRNA-yW synthesizing protein 5)
- VAMP4 (vesicle associated membrane protein 4)
- ZW10 (zw10 kinetochore protein)
